# AT1G74370 binding targets

Organism: Arabidopsis thaliana
Source: Plant Cistrome DAP-seq (O'Malley et al. 2016)
Assay: DAP-seq on native, methylated leaf genomic DNA
Peaks: 83
Target rule: peak summit from 1,000 bp upstream to 200 bp downstream of the gene start

Genes with a peak near their start (26):
AT5G58340, ABP1, AT2G34185, AT3G41979, CYP79A2, AT1G07310, SDC, AT2G40110, ATL15, LHCB4.1, AT5G53592, AT3G41761, AT4G16141, AT4G26288, AT1G77932, AT2G02840, AT2G01023, UPB1, AT5G27850, ATPMEPCRB, RPL4, AT3G51325, KT1, ERF73, CYP81F2,
AT3G51320

Family: C3H
Product: RING/U-box superfamily protein
GEO sample: GSM1925262
